RZZ complex
Homo sapiens, Gene Ontology annotations

A kinetochore component required for both meiotic and mitotic spindle assembly checkpoints.

Identifier: GO:1990423
Synonyms: Rod-Zwilch-Zw10 complex
Parent terms: is a protein-containing complex; part of kinetochore
Aspect: cellular component
Evidence codes: IBA biological aspect of ancestor; IDA direct assay; IEA electronic annotation; IPI physical interaction

Genes annotated directly (3):
- KNTC1 (kinetochore associated 1): part of, IDA PMID:20462495; IPI PMID:25849506; IBA
- ZW10 (zw10 kinetochore protein): part of, IDA PMID:20462495; IPI PMID:25849506; IBA
- ZWILCH (zwilch kinetochore protein): part of, IDA PMID:20462495; IPI PMID:25849506; IEA; IBA
